# regulation of lamellipodium morphogenesis

Organism: Canis lupus familiaris
Source: Gene Ontology annotations
Aspect: biological process
Evidence codes: IBA biological aspect of ancestor; IEA electronic annotation; ISS sequence or structural similarity

Any process that modulates the frequency, rate or extent of lamellipodium morphogenesis.

Genes annotated directly (3):
- CD44 (CD44 molecule): involved in, ISS
- PDPN (podoplanin): involved in, ISS
- VIL1 (villin 1): involved in, IBA; IEA

Further genes annotated to more specific terms (3):
CORO1C GNG2 RREB1

Identifier: GO:2000392
Parent terms: is a regulation of cell morphogenesis; is a regulation of lamellipodium organization
Regulates: regulates lamellipodium morphogenesis
Child terms with annotated genes: positive regulation of lamellipodium morphogenesis (4)
